Compounds and their targets, Probes & Drugs
Organism: Homo sapiens

PD169232: FLT3 (covalent; biochemical pActivity 8.7)
SC 71710: FLT3 (inhibitor, modulator; drug target)
PD126993: FLT3 (inhibitor; biochemical pActivity 4.27); AXL (inhibitor; biochemical pActivity 4.89)
GW300653X: FLT3 (inhibitor; biochemical pActivity 6.15); CDK2 (biochemical pActivity 7.12); CDK1 (biochemical pActivity 6.1)
IN1479: FLT3 (inhibitor; biochemical pActivity 7.3)
FLT3-IN-3: FLT3 (inhibitor; biochemical pActivity 7.89; cellular pActivity 7.99); PDGFRA (cellular pActivity 7.57)
AKN-028: FLT3 (inhibitor; biochemical pActivity 8.22; drug target); FGFR2 (biochemical pActivity 6.92); KIT (inhibitor; biochemical pActivity 7.54)
tuspetinib: FLT3 (inhibitor; biochemical pActivity 8.96)
TTT-3002: FLT3 (inhibitor; biochemical pActivity 9.14); LRRK2 (inhibitor; biochemical pActivity 9.15)
FF-10101-01: FLT3 (inhibitor; covalent; biochemical pActivity 8.74; drug target)
Narmafotinib: FLT4 (biochemical pActivity 6.27); PTK2 (inhibitor; biochemical pActivity 9.68; cellular pActivity 8.66)
PD129432: FLT4 (biochemical pActivity 6.63); FLT1 (biochemical pActivity 6.48); KDR (biochemical pActivity 8.22; cellular pActivity 8.58)
PD129434: FLT4 (biochemical pActivity 6.75); FLT1 (biochemical pActivity 6.65); KDR (biochemical pActivity 8.15; cellular pActivity 8.4)
PD129431: FLT4 (biochemical pActivity 7.3); FLT1 (biochemical pActivity 7.09); KDR (biochemical pActivity 8.4; cellular pActivity 8.61)
SAR131675 (Racemate): FLT4 (biochemical pActivity 7.64)
CC-223: FLT4 (inhibitor; biochemical pActivity 6.19); MTOR (inhibitor; biochemical pActivity 8.0); CSF1R (inhibitor; biochemical pActivity 7.55)
GW678313X: FLT4 (inhibitor; biochemical pActivity 6.37); KDR (biochemical pActivity 7.05); FLT1 (cellular pActivity 7.4)
Fruquintinib: FLT4 (inhibitor; biochemical pActivity 9.3); FLT1 (inhibitor; biochemical pActivity 7.48); KDR (inhibitor; biochemical pActivity 7.53)
MUPARFOSTAT: FLT4 (modulator)
SB-750250-M: FN3KRP (inhibitor; biochemical pActivity 5.74)
GSK1653539A: FN3KRP (inhibitor; biochemical pActivity 6.04); PIK3CG (inhibitor; biochemical pActivity 5.86); ACOX1 (inhibitor; biochemical pActivity 5.75)
PTX-100: FNTA (biochemical pActivity 4.28); FNTB (biochemical pActivity 4.28); PGGT1B (biochemical pActivity 8.02)
FTI-2153: FNTA (biochemical pActivity 4.47; cellular pActivity 7.7); FNTB (biochemical pActivity 4.47; cellular pActivity 7.7)
PD117398: FNTA (biochemical pActivity 4.68); FNTB (biochemical pActivity 4.68)
PD080947: FNTA (biochemical pActivity 4.92); PGGT1B (biochemical pActivity 4.92)
CLAVARINONE: FNTA (biochemical pActivity 4.96); FNTB (biochemical pActivity 4.96)
L-745631: FNTA (biochemical pActivity 5.0); PGGT1B (biochemical pActivity 5.0); FNTB (biochemical pActivity 7.3)
Prenyl-IN-1: FNTA (biochemical pActivity 5.16; cellular pActivity 6.96); FNTB (biochemical pActivity 5.16; cellular pActivity 6.96); PGGT1B (biochemical pActivity 4.75)
GGTI-2154: FNTA (biochemical pActivity 5.25); FNTB (biochemical pActivity 5.25); PGGT1B (biochemical pActivity 7.68)
PD127741: FNTA (biochemical pActivity 5.33); FNTB (biochemical pActivity 5.33)
Antroquinonol: FNTA (biochemical pActivity 5.53); FNTB (biochemical pActivity 5.53); DNMT1 (inhibitor)
CYLINDROL A: FNTA (biochemical pActivity 5.66); FNTB (biochemical pActivity 5.66)
PD081931: FNTA (biochemical pActivity 5.75); PGGT1B (biochemical pActivity 5.75); FNTB (biochemical pActivity 8.8)
PD081432: FNTA (biochemical pActivity 5.8); PGGT1B (biochemical pActivity 5.8); FNTB (biochemical pActivity 8.77)
H-SMGLPCVVM-OH: FNTA (biochemical pActivity 5.92); FNTB (biochemical pActivity 5.92)
PREUSSOMERIN: FNTA (biochemical pActivity 5.92); FNTB (biochemical pActivity 5.92)
PD082279: FNTA (biochemical pActivity 6.0); PGGT1B (biochemical pActivity 6.0); FNTB (biochemical pActivity 8.36)
PD080969: FNTA (biochemical pActivity 6.02); PGGT1B (biochemical pActivity 6.02); FNTB (biochemical pActivity 9.3)
HELENAQUINONE: FNTA (biochemical pActivity 6.03); FNTB (biochemical pActivity 6.03); USP7 (biochemical pActivity 5.89)
ICX5609186: FNTA (biochemical pActivity 6.22)
